# AKAP8L (A-kinase anchoring protein 8 like)

Organism: Homo sapiens
Source: ChEA3 tissue library, lymphatic
Content: genes co-expressed with the factor in samples of this tissue

Co-expressed genes (300):
GIGYF1, MAPK8IP3, SNRNP70, MIB2, MAP3K10, SH3GLB2, ATP13A1, TMEM259, HDAC10, KIFC2, FBRSL1, DUS1L, INO80E, MBD6, POLRMT, SH2B1, CSNK1G2, ZNF598, OGFR, PTOV1, IDUA, DGKQ, PPP6R2, TAF1C, KMT2B,
TRAPPC14, D2HGDH, DCAF15, CCNL2, ZNF513, PRR22, USF2, TAFAZZIN, ENTR1, GLI4, LRCH4, DDX51, INPPL1, ULK3, ULK1, PAN2, STK11, CTBP1, CARS2, SYMPK, ATAD3B, CC2D1A, SIN3B, RUSF1, RNPEPL1,
FHIP2B, MINK1, PILRB, ABHD17A, CLCN7, BTBD2, GRK2, LEMD2, ENGASE, SCRIB, SLC12A9, FBXL6, PPP1R12C, TLE5, ANAPC2, RNF31, CDK5RAP3, ZNF444, EML3, FAM193B, TMEM86B, MZF1, BRF1, CAPS, KAT2A,
WASH6P, FASTK, NPEPL1, FAM229A, MAP2K2, SELENOO, CACTIN, RSAD1, PCED1A, TMUB1, ZNF692, RFNG, DGAT1, LZTR1, ARRDC2, PABPN1, FBRS, TMEM175, CAPN10, HEXD, INTS1, PELP1, BICRA, IRF3, NADK,
PPP1R37, SIPA1, CYBA, RHOT2, NISCH, SLC66A2, REXO1, ZBTB22, ATG2A, TUBGCP6, SHARPIN, ARHGEF1, TSC22D4, CLASRP, MTA1, ZFTRAF1, AKAP17A, MKNK2, SAP25, NPIPA1, FBXO44, PACS2, FZR1, DCAF8, LRP5L,
PITPNM1, NSMF, CCDC88B, CAPN15, MAN2C1, CCDC9, ATXN7L3, ANKRD13D, MAPKAPK2, VPS4A, DNAJB2, BAP1, CCDC61, MYPOP, MLLT6, KLHL17, IFFO1, U2AF2, ARFGAP1, YJU2B, ELMO3, XAB2, ZBTB48, SF3A2, R3HDM4,
WASH7P, VPS9D1, PRR14, RASAL3, NOXA1, CPSF1, ABHD16B, ACAP3, ABTB1, SRRT, RXRB, FIZ1, GDPD3, PEX6, DHX34, UPF1, ZNF276, TNFRSF14, KLHDC4, FLYWCH1, MOGS, UCN, RAB11FIP3, LLGL2, MIDN,
SGSM2, LRSAM1, SCNN1D, UBXN6, MAP3K11, SNAPC4, DPP7, PPP6R1, RASGRP2, HSF1, ATG4D, AHSA2P, AC138969.4, WASH2P, HAGHL, ASPSCR1, MEN1, INTS11, SPG7, CTDSP1, TYSND1, LUC7L, PHRF1, CALML6, CIC,
FKBP8, FO538757.1, UBALD1, RANBP10, LMF1, SCX, SLC35E2B, TMEM129, TSC2, EME2, PARP10, RABL6, CCDC78, NELFB, GNPTG, CARMIL2, RP11-347C12.12, NFKB2, MED25, TELO2, TRIR, GTPBP6, MIGA2, TRMT1, ARHGEF18,
SCAF1, QTRT1, SMARCD2, DAZAP1, PBX2, IGSF8, DRD4, ANKS3, BRD9, ZNF672, SIRT7, EHBP1L1, AGER, ANKK1, MXD4, DVL1, INAFM1, LMF2, LIME1, ZGLP1, ZNF653, PPP2R3B, TBKBP1, MFSD12, GMEB2,
MRNIP, SAFB2, CDK10, ZACN, CCDC57, CROCC, SETD1A, AC004985.12, MYO15B, STAT6, PLEKHM2, ASXL1, KDM4B, ZNF517, TRAPPC12, PIGQ, ANTKMT, SLC25A28, CDK11B, MROH6, SH3BP5L, PLA2G4B, ZXDC, BAG6, AKT2,
RNF220, FCHO1, INF2, IRF2BP1, TNK2, CSNK1D, TBC1D10B, ZDHHC8, ANO8, PABPC1L, REPIN1, CBX4, PTGES2, ARRDC1, RNF126, BCL3, POLM, IL11RA, FAM50A, PNPLA2, USF1, CDK11A, TAF6L, SEPTIN9, USP19
